Organism: Homo sapiens
Source: GenCC gene-disease validity submissions

Genes (1):
- MBTPS2 (membrane bound transcription factor peptidase, site 2): supportive (x-linked, Orphanet) PMID:22105905

Disease: BRESEK syndrome
Identifier: MONDO:0019414
